Disease: spondylocostal dysostosis 1
Species: Rattus norvegicus
Database: Rat Genome Database disease ontology annotations
Description: A spondylocostal dysostosis that has material basis in homozygous or compound heterozygous mutation in the DLL3 gene on chromosome 19q13.2.
Identifier: DOID:0112365
Synonyms: autosomal recessive spondylocostal dysostosis 1; costovertebral dysplasia; DLL3-related condition; DLL3-related disorder; Jarcho-Levin syndrome; SCDO1
Parent terms: is a syndrome; is a Spondylocostal Dysostosis, Autosomal Recessive; is a Multiple Abnormalities; is a Diaphragmatic Hernia
Evidence codes: ISO sequence orthology; ISS sequence or structural similarity

Genes annotated directly (2):
- Dll3 (delta like canonical Notch ligand 3): ISO from OMIM; ISO from ClinVar PMID:10742114; ISS from MouseDO
- Mesp2 (mesoderm posterior bHLH transcription factor 2): ISO from ClinVar PMID:25741868
